Organism: Homo sapiens
Source: Harmonizome dataset Tabula Sapiens Gene-Cell Associations
Set type: cell type
Association: gene-cell type associations by differential expression of gene across cell types
Measurement: gene expression by RNA-seq

Genes (100):
- KLK1 (kallikrein 1)
- CSTB (cystatin B)
- RAB11FIP3 (RAB11 family interacting protein 3)
- SLC25A4 (solute carrier family 25 member 4)
- ACP5 (acid phosphatase 5, tartrate resistant)
- PFKP (phosphofructokinase, platelet)
- AKR1B1 (aldo-keto reductase family 1 member B)
- EMC10 (ER membrane protein complex subunit 10)
- C1QB (complement C1q B chain)
- FTL (ferritin light chain)
- BAAT (bile acid-CoA:amino acid N-acyltransferase)
- FAM167A (family with sequence similarity 167 member A)
- TPMT (thiopurine S-methyltransferase)
- ELP5 (elongator acetyltransferase complex subunit 5)
- PPP1R16A (protein phosphatase 1 regulatory subunit 16A)
- PPP1R14A (protein phosphatase 1 regulatory inhibitor subunit 14A)
- DUSP4 (dual specificity phosphatase 4)
- ATP2A2 (ATPase sarcoplasmic/endoplasmic reticulum Ca2+ transporting 2)
- TNNC2 (troponin C2, fast skeletal type)
- PDHA1 (pyruvate dehydrogenase E1 subunit alpha 1)
- MSMO1 (methylsterol monooxygenase 1)
- LDHB (lactate dehydrogenase B)
- KRT7 (keratin 7)
- BZW2 (basic leucine zipper and W2 domains 2)
- PRDX2 (peroxiredoxin 2)
- GNG5 (G protein subunit gamma 5)
- ACOT7 (acyl-CoA thioesterase 7)
- COX7B (cytochrome c oxidase subunit 7B)
- CYSTM1 (cysteine rich transmembrane module containing 1)
- XPO4 (exportin 4)
- ABAT (4-aminobutyrate aminotransferase)
- HLA-DRA (major histocompatibility complex, class II, DR alpha)
- BEX4 (brain expressed X-linked 4)
- ANPEP (alanyl aminopeptidase, membrane)
- SNRPN (small nuclear ribonucleoprotein polypeptide N)
- SLC31A2 (solute carrier family 31 member 2)
- NPC2 (NPC intracellular cholesterol transporter 2)
- AIM2 (absent in melanoma 2)
- ATP1B1 (ATPase Na+/K+ transporting subunit beta 1)
- CTSZ (cathepsin Z)
- SNX10 (sorting nexin 10)
- NDUFA7 (NADH:ubiquinone oxidoreductase subunit A7)
- GDF11 (growth differentiation factor 11)
- UQCR10 (ubiquinol-cytochrome c reductase, complex III subunit X)
- MT1F (metallothionein 1F)
- FCER1G (Fc epsilon receptor Ig)
- GRN (granulin precursor)
- SLC7A7 (solute carrier family 7 member 7)
- SLC11A1 (solute carrier family 11 member 1)
- ARL10 (ARF like GTPase 10)
- OSBP2 (oxysterol binding protein 2)
- MNDA (myeloid cell nuclear differentiation antigen)
- TMEM223 (transmembrane protein 223)
- ATP6V1E1 (ATPase H+ transporting V1 subunit E1)
- HPGD (15-hydroxyprostaglandin dehydrogenase)
- UGP2 (UDP-glucose pyrophosphorylase 2)
- UQCRFS1 (ubiquinol-cytochrome c reductase, Rieske iron-sulfur polypeptide 1)
- ZNF382 (zinc finger protein 382)
- HLA-DPA1 (major histocompatibility complex, class II, DP alpha 1)
- NCEH1 (neutral cholesterol ester hydrolase 1)
- C1QC (complement C1q C chain)
- COX5A (cytochrome c oxidase subunit 5A)
- HMGCS1 (3-hydroxy-3-methylglutaryl-CoA synthase 1)
- ANXA1 (annexin A1)
- LY96 (lymphocyte antigen 96)
- TUBA1A (tubulin alpha 1a)
- NUDT4 (nudix hydrolase 4)
- AQP11 (aquaporin 11)
- APOLD1 (apolipoprotein L domain containing 1)
- TPI1 (triosephosphate isomerase 1)
- TNFRSF13C (TNF receptor superfamily member 13C)
- ACO2 (aconitase 2)
- MRPL41 (mitochondrial ribosomal protein L41)
- SQLE (squalene epoxidase)
- FBXO32 (F-box protein 32)
- PLEKHJ1 (pleckstrin homology domain containing J1)
- ALOX5AP (arachidonate 5-lipoxygenase activating protein)
- CD79A (CD79a molecule)
- MPC2 (mitochondrial pyruvate carrier 2)
- LY9 (lymphocyte antigen 9)
- SYTL3 (synaptotagmin like 3)
- IDH2 (isocitrate dehydrogenase (NADP(+)) 2)
- MMP9 (matrix metallopeptidase 9)
- NT5DC2 (5'-nucleotidase domain containing 2)
- ECI1 (enoyl-CoA delta isomerase 1)
- IL1R2 (interleukin 1 receptor type 2)
- TNFRSF12A (TNF receptor superfamily member 12A)
- TMEM141 (transmembrane protein 141)
- NDUFB5 (NADH:ubiquinone oxidoreductase subunit B5)
- MAF (MAF bZIP transcription factor)
- NDUFS8 (NADH:ubiquinone oxidoreductase core subunit S8)
- KGD4 (alpha-ketoglutarate dehydrogenase subunit 4)
- LAMTOR5 (late endosomal/lysosomal adaptor, MAPK and MTOR activator 5)
- APBB1 (amyloid beta precursor protein binding family B member 1)
- EMC9 (ER membrane protein complex subunit 9)
- COX6B1 (cytochrome c oxidase subunit 6B1)
- PTOV1 (PTOV1 extended AT-hook containing adaptor protein)
- SOX4 (SRY-box transcription factor 4)
- CAMTA1 (calmodulin binding transcription activator 1)
- NDRG1 (N-myc downstream regulated 1)

Set: Skin-memory b cell
memory b cell from skin associated with CL_0000787 (Tabula Sapiens)
